MP:0003674 oxidative stress
Mus musculus, Enrichr library MGI Mammalian Phenotype 2017

Set type: genes associated with a phenotype

Genes (80):
- Sod1 (superoxide dismutase 1, soluble)
- Trpm2 (transient receptor potential cation channel, subfamily M, member 2)
- Msra (methionine sulfoxide reductase A)
- Aifm1 (apoptosis-inducing factor, mitochondrion-associated 1)
- Pon2 (paraoxonase 2)
- Prdx4 (peroxiredoxin 4)
- Kcna1 (potassium voltage-gated channel, shaker-related subfamily, member 1)
- Ndufs4 (NADH:ubiquinone oxidoreductase core subunit S4)
- Abcg2 (ATP binding cassette subfamily G member 2 (Junior blood group))
- Lgals3 (lectin, galactose binding, soluble 3)
- Zfp36 (zinc finger protein 36)
- Ncf1 (neutrophil cytosolic factor 1)
- Ldlr (low density lipoprotein receptor)
- Trap1 (TNF receptor-associated protein 1)
- Wrn (Werner syndrome RecQ like helicase)
- Gpx4 (glutathione peroxidase 4)
- Shc1 (src homology 2 domain-containing transforming protein C1)
- Apoe (apolipoprotein E)
- Gstz1 (glutathione transferase zeta 1 (maleylacetoacetate isomerase))
- Afg3l2 (AFG3-like AAA ATPase 2)
- Plekha5 (pleckstrin homology domain containing A5)
- Fbxl5 (F-box and leucine-rich repeat protein 5)
- Pex13 (peroxisomal biogenesis factor 13)
- Dkc1 (dyskeratosis congenita 1, dyskerin)
- Gdap1 (ganglioside-induced differentiation-associated-protein 1)
- Lancl1 (LanC (bacterial lantibiotic synthetase component C)-like 1)
- Nfe2l2 (nuclear factor, erythroid derived 2, like 2)
- Gpx1 (glutathione peroxidase 1)
- Pink1 (PTEN induced putative kinase 1)
- Gpx7 (glutathione peroxidase 7)
- Gsta4 (glutathione S-transferase, alpha 4)
- Lep (leptin)
- Jun (Jun proto-oncogene, AP-1 transcription factor subunit)
- Sgms1 (sphingomyelin synthase 1)
- Mtm1 (X-linked myotubular myopathy gene 1)
- Pon1 (paraoxonase 1)
- Trp53inp1 (transformation related protein 53 inducible nuclear protein 1)
- Ahsp (alpha hemoglobin stabilizing protein)
- Vasn (vasorin)
- Ass1 (argininosuccinate synthetase 1)
- Fth1 (ferritin heavy polypeptide 1)
- Prdx6 (peroxiredoxin 6)
- Msrb1 (methionine sulfoxide reductase B1)
- Rcan1 (regulator of calcineurin 1)
- Atm (ataxia telangiectasia mutated)
- Nfe2l1 (nuclear factor, erythroid derived 2,-like 1)
- Qdpr (quinoid dihydropteridine reductase)
- Camk2d (calcium/calmodulin-dependent protein kinase II, delta)
- Hus1 (HUS1 checkpoint clamp component)
- Gclm (glutamate-cysteine ligase, modifier subunit)
- Glmp (glycosylated lysosomal membrane protein)
- Sod2 (superoxide dismutase 2, mitochondrial)
- Pon3 (paraoxonase 3)
- Aldh1b1 (aldehyde dehydrogenase 1 family, member B1)
- Usp10 (ubiquitin specific peptidase 10)
- Cbs (cystathionine beta-synthase)
- Pclaf (PCNA clamp associated factor)
- Polg (polymerase (DNA directed), gamma)
- Abcb10 (ATP-binding cassette, sub-family B member 10)
- Adipoq (adiponectin, C1Q and collagen domain containing)
- Mstn (myostatin)
- Atp7a (ATPase, copper transporting, alpha polypeptide)
- Sqstm1 (sequestosome 1)
- Ppm1k (protein phosphatase 1K (PP2C domain containing))
- Clp1 (CLP1, cleavage and polyadenylation factor I subunit)
- Rnf7 (ring finger protein 7)
- Cyp11b1 (cytochrome P450, family 11, subfamily b, polypeptide 1)
- Cdk5rap1 (CDK5 regulatory subunit associated protein 1)
- Aldh3a2 (aldehyde dehydrogenase family 3, subfamily A2)
- Clec12a (C-type lectin domain family 12, member a)
- Nox4 (NADPH oxidase 4)
- Kl (klotho)
- Prdx3 (peroxiredoxin 3)
- Fbln5 (fibulin 5)
- Adm (adrenomedullin)
- Xdh (xanthine dehydrogenase)
- Slc40a1 (solute carrier family 40 (iron-regulated transporter), member 1)
- Hmox1 (heme oxygenase 1)
- Hfe (homeostatic iron regulator)
- Rgn (regucalcin)
